HOXB3 (homeobox B3)
Homo sapiens, ChEA3 tissue library, adipose

Content: genes co-expressed with the factor in samples of this tissue

Co-expressed genes (300):
CCM2L, NDRG2, RP11-96C23.11, ANO1, MSH5-SAPCD1, POU6F1, TIE1, ESAM, ALS2CL, NEIL1, ZNF251, GDPD3, RAPGEF3, ARHGEF15, CAPN11, MAN2A2, KAT2A, PCED1B, CHKB, FAM229A, ADCY4, VIPR1, BTNL9, RGL2, SUN1,
CSAD, CBX7, AGAP6, NOTCH4, ITFG2, HECTD3, TMEM74B, ROBO4, TTLL3, GPIHBP1, MMRN2, TDRD10, HSPA12B, NXF1, PDE2A, AMY2B, MTMR9LP, RP11-949J7.8, MT-ND2, ADCY6, TAL1, SEC16B, RBM6, ANKRD29, AQP7,
MYO15B, SCARF1, CDH5, CD34, LDB2, INO80E, PTPN18, DIPK2B, EFNA1, PILRB, VASH1, AC255361.1, NEURL1B, CD300LG, AIF1L, GJA4, WNT11, CA4, ZNF133, ACCS, LGI4, COX4I2, LY6G5B, USHBP1, PKN3,
SLC25A29, KCNJ8, ARAP3, CTNNBIP1, SH2B1, CPNE2, INTS3, CCL14, RBM5, VPS52, CYP4F12, GABBR1, TNFRSF14, HSPB6, SH3GL1P3, NLRP1, CLEC14A, HOXD4, PRPF3, LCAT, DCST2, AGAP4, EZH1, SEC31B, FXYD6,
ABO, GPRC5B, C6orf141, RP11-159D12.5, TRIP10, STX16, EGFL8, TMEM178A, ZBTB46, RAMP2, GIMAP8, GPR146, NRBP2, MLLT6, RRN3P1, NPIPB3, JAM2, GATAD1, NEK3, MEOX1, TSPAN15, C1orf115, PLVAP, SCN4B, UPF3A,
FBXW4, CRYGS, HLA-E, GSTM2, PHKA2, PAN2, SH3BP5, CDK3, ECHDC2, IRX6, AHSA2P, TNN, MT-CO1, CELF6, APOL3, ABLIM3, CCNL2, SOX7, RGS5, AGAP9, SLC29A1, KCNIP2, MT-ATP6, CDK5RAP3, RP4-635E18.9,
JMJD7-PLA2G4B, VIP, ECSCR, MT-ND4, RP13-104F24.1, SH2D3C, TRARG1, ADGRF5, MFNG, TAF1C, CENATAC, PPP1R3E, LIMS2, NPIPP1, FAM193B, MT-ND1, PDGFB, VEGFB, TNFSF12, TINAGL1, KAZN, PBX2, IKBKB, HOOK2, OR2S1P,
CLK2, PCGF3, MT-ND6, KLF8, POPDC2, MCF2L, TUBG2, SEPTIN4, FGD5, GOLGA8A, ARRDC2, UBA7, GDPD5, RGS11, CYYR1, SLC25A28, PHC1, ARHGEF7, GABRE, AVPR2, CALM1, CCDC17, MYCT1, GIMAP6, CRTC2,
APBB3, PNPLA7, ICAM2, N4BP2L1, PLA2G6, TMEM37, ARHGAP27, YBX2, IFNAR2, EMCN, RBPMS, FOXO4, CRY2, DMTN, TMEM109, POU2AF3, TTC31, REM1, JAG2, RASL12, CRAMP1, ACSM5, ARGLU1, S1PR1, LMBR1L,
GOLGA8J, ZNF875, PIGL, KRABD4, ABTB1, HLA-F, ADGRG1, GIPC3, CRYAB, ABHD14B, COG1, PDCL3P4, CIRBP, MEOX2, MARK1, DPY19L2, TMEM44, HSD17B13, MAPK3, CTD-2224J9.8, RAI2, SLC25A27, MKNK1, PYROXD2, BEND7,
ENTREP1, ALDH2, ZNF83, PLCG1, LENG8, FLI1, RASIP1, INHBB, CENPT, ZNF316, WASH6P, PHYKPL, TSPAN18, RSRP1, PRKD2, TM4SF18, EPHX2, ZNF337, PLD2, FN3KRP, MBD2, HSF4, MCAM, NPIPB5, AP000347.2,
CD40, MDC1, HEY1, AP000347.4, ANKRD10, TNFSF10, DMAP1, CIDEB, AC009336.19, ACBD4, SCN4A, AP1G2, NPIPB11, CTB-167G5.7, THSD1, ANKRD20A17P, BCL6B, MAN2C1, DHRS12, MT-CO3, ZNF275, FRMD1, RBM17, SHE, ZNF211
